Organism: Homo sapiens
Source: Gene Ontology annotations
Aspect: biological process
Evidence codes: IBA biological aspect of ancestor; IDA direct assay; IEA electronic annotation; IGI genetic interaction; ISS sequence or structural similarity; TAS traceable author statement

Genes annotated directly (3):
- SLC6A20 (solute carrier family 6 member 20): involved in, IDA PMID:15632147; IGI with ACE2, CLTRN PMID:25534429; IDA PMID:33428810; IBA
- SLC36A4 (solute carrier family 36 member 4): involved in, TAS
- SLC38A2 (solute carrier family 38 member 2): involved in, ISS; IEA

GO term: L-proline import across plasma membrane
The directed movement of L-proline from outside of a cell, across the plasma membrane and into the cytosol.
Identifier: GO:1904271
Synonyms: L-proline import into cell
Parent terms: is a L-proline transmembrane transport; is a proline import across plasma membrane
